ABplpppppa
Caenorhabditis elegans, Alliance of Genome Resources curated wild-type expression

embryonic cell

Identifier: WBbt:0006343
Parent terms: is a embryonic cell

Genes expressed here (5):
- elt-6 (Transcription factor elt-6): (Nematoda Life Stage, in situ reporter) PMID:11532911
- ten-1 (EGF-like domain-containing protein;Teneurin-1;Tox-GHH domain-containing protein): (Nematoda Life Stage, in situ reporter) PMID:15936327
- mab-5 (Homeobox protein mab-5): (Nematoda Life Stage, in situ reporter) PMID:1363090
- egl-18 (Putative transcription factor egl-18): (Nematoda Life Stage, in situ reporter) PMID:11532911
- pal-1 (Homeobox protein pal-1): (Nematoda Life Stage, immunohistochemistry) PMID:11133155
